# Hemorrhage of rectum and anus

Organism: Homo sapiens
Source: Enrichr library PheWeb 2019
Set type: genes mapped to variants associated with a trait
Resource: http://pheweb.sph.umich.edu/

Genes (24):
- AL590867.1
- ANAPC4 (anaphase promoting complex subunit 4)
- CHST11 (carbohydrate sulfotransferase 11)
- ENSG00000262304
- FAT4 (FAT atypical cadherin 4)
- GINS3 (GINS complex subunit 3)
- GSC (goosecoid homeobox)
- HEMK2 (HemK methyltransferase 2, ETF1 glutamine and histone H4 lysine)
- ITGAV (integrin subunit alpha V)
- KIAA1549 (KIAA1549)
- MAGI3 (membrane associated guanylate kinase, WW and PDZ domain containing 3)
- MAST4 (microtubule associated serine/threonine kinase family member 4)
- PCSK5 (proprotein convertase subtilisin/kexin type 5)
- PCSK6 (proprotein convertase subtilisin/kexin type 6)
- PTPN22 (protein tyrosine phosphatase non-receptor type 22)
- PTPRR (protein tyrosine phosphatase receptor type R)
- RP11-94B19.4
- SKOR2 (SKI family transcriptional corepressor 2)
- SLC34A2 (solute carrier family 34 member 2)
- SLC7A7 (solute carrier family 7 member 7)
- SNTG1 (syntrophin gamma 1)
- SP3 (Sp3 transcription factor)
- TMEM132C (transmembrane protein 132C)
- TRPV1 (transient receptor potential cation channel subfamily V member 1)
